# positive regulation of T-helper 2 cell differentiation

Organism: Gallus gallus
Source: Gene Ontology annotations
Aspect: biological process
Evidence codes: IEA electronic annotation

Any process that activates or increases the frequency, rate or extent of T-helper 2 cell differentiation.

Genes annotated directly (2):
- RARA (retinoic acid receptor alpha): involved in, IEA
- PRKCZ (protein kinase C zeta): involved in, IEA

Identifier: GO:0045630
Synonyms: up regulation of T-helper 2 cell differentiation; up-regulation of T-helper 2 cell differentiation; upregulation of T-helper 2 cell differentiation
Parent terms: is a positive regulation of immune effector process; is a positive regulation of type 2 immune response; is a positive regulation of T-helper cell differentiation; is a regulation of T-helper 2 cell differentiation
Regulates: positively regulates T-helper 2 cell differentiation
